Acinetobacter baumannii 1295743: curated Gene Ontology annotations
Source: UniProt-GOA
Evidence codes: EXP inferred from experiment; IDA direct assay

NAD+ nucleosidase activity (molecular function, GO:0003953)
- J512_3302 (2' cyclic ADP-D-ribose synthase AbTIR): enables, IDA PMID:29395922

NADP+ nucleosidase activity (molecular function, GO:0050135)
- J512_3302: enables, EXP PMID:36048923

NAD+ catabolic process (biological process, GO:0019677)
- J512_3302: involved in, IDA PMID:29395922
